# ubiquitin-dependent protein catabolic process via the C-end degron rule pathway

Organism: Homo sapiens
Source: Gene Ontology annotations
Aspect: biological process
Evidence codes: IBA biological aspect of ancestor; IDA direct assay; IEA electronic annotation; NAS non-traceable author statement

The chemical reactions and pathways resulting in the breakdown of a protein or peptide covalently tagged with ubiquitin, via the DesCEND (destruction via C-end degron) pathway. In the DesCEND pathway, C-terminal residues (C-end degrons) in substrates are recognized by Cul2-RING and Cul4-RING E3 ligases, whereupon the substrates are linked to ubiquitin and then delivered to the proteasome for degradation. C-end degrons can be present in full-length proteins, truncated proteins or proteolytically cleaved forms.

Genes annotated directly (16):
- APPBP2 (amyloid beta precursor protein binding protein 2): involved in, NAS PMID:22649776; IDA PMID:37844242
- CUL2 (cullin 2): involved in, NAS PMID:15601820; NAS PMID:21822215; NAS PMID:22649776; NAS PMID:29779948; 4 more
- CUL4A (cullin 4A): involved in, IDA (part of spermatogenesis) PMID:34065512; IDA (part of T cell activation) PMID:34065512
- DCAF12 (DDB1 and CUL4 associated factor 12): involved in, IDA PMID:29779948; IDA PMID:31267705; IDA (has input MOV10) PMID:34065512; IDA (part of T cell activation) PMID:34065512
- ELOB (elongin B): involved in, NAS PMID:15601820; NAS PMID:21822215; NAS PMID:22649776; NAS PMID:29779948; 4 more
- ELOC (elongin C): involved in, NAS PMID:15601820; NAS PMID:21822215; NAS PMID:22649776; NAS PMID:29779948; 3 more
- FEM1A (fem-1 homolog A): involved in, IDA PMID:29779948; IDA PMID:33398168; NAS PMID:33398168; IDA PMID:33398170; 1 more
- FEM1B (fem-1 homolog B): involved in, NAS PMID:15601820; IDA PMID:29779948; IDA PMID:33398168; IDA PMID:33398170; 1 more
- FEM1C (fem-1 homolog C): involved in, IDA PMID:29775578; IDA PMID:29779948; NAS PMID:33398168; IDA PMID:33398170; 1 more
- KLHDC1 (kelch domain containing 1): involved in, IDA PMID:32200094; IEA
- KLHDC10 (kelch domain containing 10): involved in, IDA PMID:29779948; NAS PMID:29779948; IDA PMID:33909987
- KLHDC2 (kelch domain containing 2): involved in, IDA PMID:29775578; IDA PMID:29779948; NAS PMID:29779948; IDA PMID:30526872; 1 more
- KLHDC3 (kelch domain containing 3): involved in, IDA PMID:29779948; NAS PMID:34743205
- PRAME (PRAME nuclear receptor transcriptional regulator): involved in, NAS PMID:21822215
- RBX1 (ring-box 1): involved in, NAS PMID:15601820; NAS PMID:21822215; NAS PMID:22649776; NAS PMID:29779948; 5 more
- TRPC4AP (transient receptor potential cation channel subfamily C member 4 associated protein): involved in, IDA PMID:29779948

Complexes and other annotated entities (8):
- FEM1A-Elongin C-Elongin B E3 ubiquitin ligase complex: involved in, NAS PMID:33398168
- APPBP2 (amyloid beta precursor protein binding protein 2): involved in, NAS PMID:22649776; IDA PMID:37844242
- FEB1C-Elongin C-Elongin B E3 ubiquitin ligase complex: involved in, NAS PMID:33398168
- KLHDC3 (kelch domain containing 3): involved in, IDA PMID:29779948; NAS PMID:34743205
- KLHDC10-Elongin C-Elongin B E3 ubiquitin ligase complex: involved in, NAS PMID:29779948
- FEB1B-Elongin C-Elongin B E3 ubiquitin ligase complex: involved in, NAS PMID:15601820
- PRAME-Elongin C-Elongin B E3 ubiquitin ligase complex: involved in, NAS PMID:21822215
- KLHDC2 (kelch domain containing 2): involved in, IDA PMID:29775578; IDA PMID:29779948; NAS PMID:29779948; IDA PMID:30526872; 1 more

Identifier: GO:0140627
Synonyms: DesCEND
Parent terms: is a proteasome-mediated ubiquitin-dependent protein catabolic process
